GO term: mitochondrial sulfate transmembrane transport
Species: Schizosaccharomyces pombe
Database: Gene Ontology annotations
Description: The process in which sulfate is transported across a mitochondrial membrane, into or out of the mitochondrion.
Identifier: GO:1990557
Parent terms: is a sulfate transmembrane transport
Aspect: biological process
Evidence codes: ISO sequence orthology

Genes annotated directly (1):
- oac1 (anion transporter): involved in, ISO
